Organism: Homo sapiens
Source: GTRD 20.06 (part 3 of 6)
Method: at least one ChIP-seq meta-cluster of the factor in the promoter, -1000 to +100 bp from the transcription start site

Bound genes, continued:
SELENOI, NDUFA5, FGFRL1, BCAN-AS2, ATP5PDP1, RNA5SP155, GLRX, SLC14A1, MRPS24, ZNF575, ZKSCAN3, CD46P1, SPPL3, ORC1, RAPGEF3, AC006076.1, AC005225.2, ENSG00000279009, MRPS30-DT, ENSG00000272195, LY9, PABPC1, NSMF, STEAP2, SLC16A8,
AC124861.1, RN7SL653P, WAPL-DT, ING1, DNAJA1, FNTA, PHF7, CENPE, GPX4, CHKB-CPT1B, C1orf35, AFF4-DT, LCMT1-AS1, MTERF2, KCNJ6, SLC25A5-AS1, MAPRE3, NDNF, AL161785.3, TWSG1-DT, TMEM163, TMEM131, LYSMD1, ENSG00000228835, AL109811.4,
SYDE1, ENSG00000198106, ENSG00000255400, SF3A3, FCGRT, ACTL6A, TCF7L2, SNX6, MIR759, POU6F2, ENSG00000279086, UBE2N, RANBP6, VPS41, ENO3, NUDT1, RAB3IL1, ENSG00000234571, UNC93B5, CNTLN, ENSG00000255552, PPP4C, XKRX, GPRIN3, KATNAL1,
AMN1-AS1, PRRG2, MIR4674, MVK, SUPT3H, NADK2, RBM3, WIPI1, MYRIP, SYMPK, GFER, VPS26A, RN7SL126P, CCDC184, IGLC7, LINC01003, LOC100419318, ENSG00000279821, ENSG00000204055, TRMT11, SLC25A51P4, PSAPL1, WFS1, ZNF639, DNAJB4,
ZC3HAV1, EGILA, ADAMTS15, C2CD5, RHBDF1, WDR53, SLC25A19, ENSG00000250938, IL10RA, AC000035.1, CASP8, DZIP1, GNL3L, ZNF582, AC026691.1, CPT2, PIP4K2B, COL25A1, AC020765.2, MIR647, DDX31, ERP29, LOC101927143, PURA, MARK1,
HGFAC, IQGAP2, DNAJC4, BICDL2, ZFYVE1, TP53INP1, MEF2D, PIDD1, EFHD2, AC100791.1, GPR78, SPEF2, DPH3, FBXO6, TMCC1, DROSHA, ACOX1, GPR83, PDIA3, RPL23AP82, PRC1, ZSCAN2, NEUROG2-AS1, ENSG00000250644, TTK,
MTRF1, PPID, GNB4, MIR4470, FLNC, LRRC15, HSPBAP1, ENSG00000259655, POGZ, FEN1, PARN, AP3B1, WDR83, MTG1, TMEM59, ATP5MC1, ZNF24, AC026740.1, FKTN, LINC02159, PBLD, R3HDM2, ENSG00000223653, ERMAP, CCDC183,
ATP1B2, GPR156, RBM26-AS1, TRAJ35, CROCCP2, NOTUM, CCNB1IP1, ATP7A, ZDHHC22, SEC61A2, GNAQ, WTAPP1, NELFCD, MYPOP, KCNQ1, KIF21B, ZFPM1, WNT5A, FRMD6, TMEM47, MICAL2, AL356488.2, BTN2A3P, ADIG, PPP1R13B,
ALCAM, CFAP96, ENSG00000223398, IGLV9-49, PDCD1, ENSG00000260729, GPNMB, EOLA2-DT, TBC1D29P, EIF3K, HLA-DQA1, PPIG, CHERP, C8orf58, MTFR1, PPP2R2B, SPEN, AC254629.1, C1RL, CEP128, ARVCF, RNF187, ZNF410, ENSG00000255432, RALA,
DAP3, GPR153, XPO1, ACAA1, ENSG00000188185, THRB, NRAV, PLXNB1, ENSG00000233838, AL158835.2, AL109945.1, YPEL3, SUB1, ENSG00000283040, MIR4458HG, CIZ1, TCEANC2, AL359710.1, UPRT, LGMN, UAP1L1, SLC7A3, ACAT1, AKAP17A, PRELID3A,
MPHOSPH9, TFE3, MMP25, ATG4B, PAM, LINC02739, CTBP2, PLCH2, SPRED1, NEU4, ABCC12, CHMP4B, MOCS3, NFKB2, AL512598.1, RIN3, RBM45, ENSG00000231160, SCART1, SLC23A2, DHRS3, C2CD3, ZNF628, AC008659.1, ENSG00000279029,
VAMP7, LOC105373559, TLX1, SHC2, EZH1, CACNB4, ENSG00000278822, AP000936.1, GCGR, PPP1R35, LIMD1, ZNF664, AL732292.2, PPFIA4, CREG1, SEC63, FLVCR1, KCNC4, EML2, NFRKB, RPS18, CIMIP5, PHC1, ADCY6-DT, RPUSD2,
TPD52L1, Z82244.2, ZFR, CLCNKA, SMARCD3, NUDT4, TPI1, AC104316.2, AC133919.2, BET1, ENSG00000277599, TOMM6, MIR3689D2, CHCHD5, ENSG00000242242, YIPF3, FOXA1, GNAO1, LYPLA2, AC107905.1, ENSG00000270775, ARHGEF1, CUL4B, LEMD3, LOC100288416,
TUBA1B, TAX1BP1-AS1, UQCR11, RHPN1, MIR1260B, MCAM, NRF1, RAB4A-AS1, ACSS2, ABHD17B, HERPUD2, GAS5, PTPN13, PTPMT1, NOL4L, PROX1-AS1, TIMP1, ITGAX, PHPT1, BMPR1B, EHMT2, PIGA, AC008667.1, ENSG00000274798, ZNF34,
TK1, ENSG00000256221, DPY19L1, ZBTB44-DT, RASD2, PERP, MYLIP, IFITM10, ENSG00000268153, BRF2, ENSG00000258748, MANSC1, TRIM41, PNPLA6, PRMT2IP, WDR18, ENSG00000277444, GTF2A1, GLIS3, ARHGAP33, CCDC32, KIF17, ENSG00000279744, ATP6AP1-DT, SANBR,
BRWD3, APOBEC3C, LSM1, SDHAF3, TOMM22, SLC19A2, PIEZO2, INSIG1, CRYZ, BCAS2, RNU6-430P, CEBPG, GAREM1, TRAF7, RN7SL484P, SNX17, FOXK2, HSPA13, SEMA6A-AS2, SGPP1, MYL12B, FRAT2, ZNF594, AC010223.1, ENSG00000228056,
DPCD, HTRA2, SV2B, ENSG00000279063, TUFM, CNTFR, CD58, ENSG00000231170, KANK3, DMTF1, TMEM167B-DT, ENSG00000256632, LINC01902, CNP, ACOT1, HR, NXPH4, HNRNPF, ENSG00000276229, HSPA14, MT-TL1, ENSG00000278050, TIMM44, NIPAL1, POLR3D,
HLCS-AS1, KIAA1328, ENSG00000141858, AK6, LOC124904917, ENSG00000227702, SLC43A2, DYNC2I1, RUSF1-DT, MAK16, GIGYF1, SORCS3, WNK2, TRIP4, MYH9-DT, TRMT10A, TXK, CDK19, DOCK9, ENSG00000266050, FXYD6, MIR5587, SNX29P2, AC120114.2, PDCD2,
ENSG00000256083, FNIP2, PHOSPHO2, CCDC170, RHEB, C1orf210, STAM-DT, ZNF555, EFHC1, GPR20, LSM8, CIROZ, AL353052.2, ANO8, MCM4, LENEP, AC009812.1, C1orf53, SURF1, RPS26, MRPL32, BAZ2B, NRN1, CEP295, NTSR1,
ASB7, ENSG00000248740, SLC20A1, STX17, NPTXR, ATPSCKMT, ZBTB37, HOXA10-AS, PYCR3, BTBD1, NDUFS8, ARID3A, PLIN4, BEND3, MLLT1, ENSG00000261727, STOML2, UQCRC2, ENTPD8, TECPR2, Z98752.4, RHOV, MIR4733, SYNDIG1, LINC01115,
IGLV1-47, KCNQ2, MICAL1, C3orf38, CARD19, SDSL, SLC31A2, DLX1, BCAS3, SDHC, NDUFV2-AS1, MARK3, STRA6, AC090630.1, ZNF569, CNOT2, CEACAM19, FLT3LG, LOC100996437, ENSG00000230091, CNTD1, UGGT1, KLHDC7A, DRC8, BIRC3,
CREM, PLA2G6, AC005523.1, NEBL, ENSG00000215158, PLXNA3, LNCOC1, TCF19, MAST2, KDSR-DT, SLC27A2, PYCR2, LIMD2, B3GAT1, CNGA4, AC024581.1, PRPF39, COL12A1, SLC15A4, GPT2, DAZAP2, RHOJ, MFN2, ENSG00000272980, POLD3,
APOO, VSIR, HMBS, SRP54, TDP2, ENSG00000197536, RASGEF1C, NCSTN, SLC1A5, KIAA0586, ZNF280D, AC068888.2, TMEM220, NDUFV3, RNF212, GEMIN8, SYTL3, FBXO44, ENSG00000272752, MAPKAPK3, ENSG00000226965, AL031773.1, TROAP, HPCAL4, CFAP251,
IHH, LINC00662, ALPK2, ORMDL3, PGAP3, TRAM2, CAPRIN2, TMEM63C, DOK1, CYFIP2, MYO15A, AC092143.2, ACO2, AC092807.3, FXR1, LCN12, PPIAP68, AC074194.1, ENSG00000257433, LGALS4, HDAC4-AS1, DCUN1D4, RNU6-466P, SLC12A7, DHX35,
TILRLS, ANO1, ENSG00000250519, FLG, MRPL49, IGHVIII-5-1, MTMR9, CHURC1, OGT, RIF1, KRT85, CHCHD7, PSMB6, C1orf50, FBXO46, ELAPOR2, BLTP1, TMEM25, HNRNPDL, ST6GALNAC6, CMKLR2, ENSG00000233720, ENSG00000275948, AC134772.1, TFAP2A,
POLR2F, ZNF25-DT, PPP1R37, TFDP1, RPL31, PEDS1-UBE2V1, ZNF552, AC064801.1, ENSG00000245322, SARNP, BTG2-DT, MLXIPL, UTP4, APOL3, HTR3B, GOLGA7B, SLC25A1, ENSG00000279504, ZNF568, AMER3, FXYD5, LOC107986277, SETD3, RNF121, TRIM4,
MATK, CDC42SE2, CHST14, ENSG00000267334, AC127521.1, SPACA9, FAM86MP, ARHGAP22, FER, TLCD4-RWDD3, CPE, LMAN1, TMEM107, TRCR1, HECTD2, ENSG00000273189, ENSG00000258101, ENSG00000260778, ENSG00000263809, CRMP1, NHSL1, SNHG25, TEX30, KAZALD1-DT, LOC105372710,
CCDC85B, MIR4648, HBQ1, PEAK1, PPP2R3B, RPS15A, LYAR, RSPO1, ADAMTSL1, HLA-DMB, ENSG00000176933, TMEM150C, GOLGA7, SLC38A8, LONP2, GRIK4, GART, PIM2, ENSG00000257808, RAVER1, LINC01234, GNB5, AC022113.1, CFI, DIP2A,
TSPY26P, ZNF185, MCM3AP-AS1, EPB41, RARA, ZNF589, MPG, ENSG00000237980, TSC22D1, RBPMS-AS1, ENSG00000265798, GPR39, MIR3158-2, NOL12, ATP2C2, SNORD59A, ATP5ME, RAD17, NXPH2, MIR6860, EDARADD, PSMD6, ASPHD1, RARB, ANKRD50,
FBXL19-AS1, DEPDC1B, NUDT9, APBA3, ENSG00000257622, IL1R1, ENSG00000225293, PRPF38B, MT-TH, SLC16A9, AARD, FHIP2B, MYL12A, PRUNE1, ENSG00000239445, GHRLOS, ENSG00000186301, FAIM, TBL1X, AGPAT3, NEU1, AL133346.1, CNNM4, MAGED1, ADAMTS9,
XPOTP1, MPLKIP, ZNF576, KCNA3, ENSG00000232104, SHOC2, PRPF3, MOB3C, TSR3, AC106739.1, GAS2L1, ARL6IP6, UBXN7, ENSG00000280160, ENSG00000280152, MAML3, RBM24, EPN3, NME6, BEX2, ENSG00000279430, LOC101929408, GBA1LP, COL4A5, PGM2L1,
MCM2, TTC23, ENSG00000273154, BICC1, AC140481.2, TRNP1, ENSG00000283162, PIN1-DT, SHBG, MYBPC2, MIR3621, AL157871.6, PRICKLE1, C3orf80, OLFM2, IFT70B, RBX1, DLC1, RN7SL784P, PDGFRL, RAB9B, GCNT2, HIPK1-AS1, CRYZL1, OVOS2P,
ENSG00000279602, MICU2, SLC25A16, ENSG00000247324, ADSS1, MIR4521, SUV39H1, FBLN1, ENSG00000279796, PYROXD1, PROS1, KDM4B, MIR6762, MIR3936HG, PIKFYVE, TPP2, MARCHF7, PCYOX1, PLOD1, TMEM106B, AC004775.1, JAG2, SF3B3, RNF32-DT, RABL3,
ZNF354B, MANBA, LAMTOR5, CACNB1, MAPK1, MRPS18A, MADD-AS1, LAMC1, AC068790.6, TGFB1, AL390037.1, ARHGAP5, PSMG3-AS1, AMBRA1, AL354824.1, SLC38A6, MROH8, ILF3, TMEM17, ARMC6, USP14, TRDMT1, CABLES1, NECAB3, PLPP4,
PPM1D, RHOD, RPS28, AC044839.3, WWP2, LINC01275, AC016738.1, SEMA3F, ARL10, CRCP, UBA6-DT, VPS36, VANGL1, RACGAP1, ENSG00000271918, ENSG00000234775, ARHGAP1, CALM3, TTF2, ENSG00000261071, PPA1, NR6A1, RASA4, DRC12, PCDHAC1,
CDH22, NIM1K, DDB1, ANKRD11, LNCMB1, ENSG00000277108, HUNK, REEP4, B9D2, SPTY2D1, SERPING1, AL137027.1, DOCK7-DT, GBX2-AS1, PIP5KL1, SAT1-DT, MLLT11, IRAK1, LIPC-AS1, LINC02596, MYBL2, TRPV3, ANKRD13C, HLA-DOA, AMDHD2,
OARD1, ENSG00000264070, RPL18, ANAPC5, ENSG00000248015, RAD52, AL139099.4, RAD18, FAM221B, SLC37A3, TIMM21, TMEM43, NDUFB10, C1GALT1C1L, NRL, MORN1, ENSG00000264443, MIR181A2HG, MACROD2, GGA1, WDR47, SDAD1P1, SURF4, PTBP3, ANG,
ASB16, ANKRD37, ENSG00000167774, OBI1-AS1, ATXN7L3, ARHGAP29, TRIM26, GPR176-DT, ATP6V0A1, REEP6, RCAN2, PPP2CB, MIOS, FRMD6-AS1, EPCIP-AS1, ENSG00000262560, IFT56, KDELR3, PHAF1, TEC, ENSG00000241990, IGFBP3, PLA2G7, SF3B4, ATP13A4,
PCNX4, PCMT1, HGH1, ENSG00000236056, EID1, NUDCD2, PDE3B, ATXN7, TMEM121B, ZNF746, PTGS2, PCDH10, MINDY3, PSTK, HAPLN2, UBIAD1, DNAJC13, TENM4, ZCCHC18, MBIP, ENSG00000250299, AC009097.4, CNTN5, UBE2G2, CDKN1B,
PCMTD1, LEF1, FOXO1, UBE3D, PKD1, KIF1C, TRERF1, MDFIC, RTBDN, TEX261, DHTKD1, AC010997.3, FERMT2, ENSG00000251298, ENSG00000249806, ETNK1, NDST1, SLC35E1, C12orf57, PPP3CC, DRC2, HEY1, RN7SL649P, CFAP99, C1QTNF8,
HNRNPA1, IFT27, PPP1CC, UBXN6, ENSG00000267395, ENSG00000248222, ENSG00000254929, MARK4, DZIP1L, AP001107.5, ENSG00000258790, ENSG00000257135, RMDN2, ENSG00000277867, KAT7, EIF5A2, HIGD2B, CD79B, KCMF1, LINC01336, ZNF460-AS1, RNA5SP481, LCA5, CLTC, PCNX4-DT,
RN7SKP11, EIF2AK3, FOCAD-AS1, EN2, SELENOS, CDKN2B-AS1, RPTOR, PRXL2A, IFTAP, FER1L4, STAG3, LENG8, DSP-AS1, ARPIN, JPH3, SLC68A1, TM9SF2, OSBPL9, MAMDC4, SLC1A7, COQ6, SKIC3, CADM1, VAC14, KDM7A-DT,
SAFB2, HEXA, AGK, DAPK2, SLCO5A1, ENSG00000279842, HJV, DHRS11, ZNF383, ZNF689, XRCC1, ENSG00000228721, ZNF266, FLRT3, CHMP4C, MRPS16, LOC124902108, CARD10, BLTP3B, AL359711.2, ENSG00000180071, COMMD1, ENPP2, ENSG00000256028, SAP30L-AS1,
SDC3, SPATS2, CLDND1, HES1, IL17C, CYB561D1, ENSG00000278404, RBBP9, TMEM41B, HLA-DPA1, NOM1, ZNF782, CPSF6, CDS1, POMZP3, BAG5, CEP57L1, IAH1, SLC35E2B, AKAP2, ZNF620, MIR4690, TSTD2, SPHK2, AP005131.2,
TMEM132E, LINC02043, PSRC1, ENSG00000265099, ENSG00000277192, CRABP1, PIGO-AS1, DPY19L4, ENSG00000262879, RNF212B, ADD3, POLR2F-AS1, FKBP10, AKIRIN2, EVC, LINC01252, H3P41, RNU1-6P, ELOVL1, ENSG00000261348, NDUFB1, ZNF559-ZNF177, MRPS11, MYCBPAP, RAD21L1,
ANKRD52, CFAP77, ZNF584, MPV17L2, THOC1, APOC1, GTSE1, MRNIP-DT, BCL7C, SLC35H1, FAABTP, HDAC9, UPF1, LDB1, ZNRF1, ZNF225-AS1, DCUN1D2, VPS13A, AC012358.1, CRLF1, ITPR1, MIR6815, ZFYVE28, DLEU2, ENSG00000258674,
PHLDB1, ENSG00000242073, NDUFAF4, ADAM22, LLPH, KRABD3, ZYG11A, DNAAF5, CEP164, LINC02971, PTOV1, RPS7, CPAMD8, SRCAP, DENND1C, MIR3124, HSD17B7, MIR33A, GPN2, ATOH8, ZNF599, ENSG00000283208, FANCL, GLYCTK, CDA,
FAM120B, AL035250.1, ZNF333, CHCHD3, SDCBP, DNM3, SRPRB, ARPP19, STRN, ENSG00000267174, IL6R, ZNF827, LOC124900285, RAB34, MROH5, AOAH, XPR1, C6orf58, DISC1, NAT9, FRMD5, PTPRG, SGK1, ENSG00000186854, MMP10,
QNG1, NAA80, ENSG00000230695, NDUFB11, CTC1, ENSG00000199975, ENSG00000268858, AC110285.5, UBA1, BMS1P4-AGAP5, RASSF10, SMARCB1, AC092142.2, RPL18A, DNAJB14, RTN3, TMEM144, CSNK1A1, JAKMIP1-DT, TAF13, AC010969.1, ENSG00000228350, SETD5, GPR88, EIF2S2,
ENSG00000272524, COL23A1, ASB2, PACSIN3, INO80B, TFR2, DANCR, ENSG00000221990, LINC01567, GPR146, HSPD1, MINK1, ABITRAM, STMN1, SPECC1L-ADORA2A, ITSN1, ENSG00000273106, ZKSCAN5, TTC9-DT, ARMH4, VHL, DYNLRB1, UNG, AC020978.7, RBBP5,
ENSG00000247049, ZDHHC13, ENSG00000279126, PIGBOS1, ADAMTS13, TAGLN, LRRC52, ICAM5, GCAT, USP48, CPQ, MRPL48, EPRS1, MYSM1, BLOC1S3, DHX36, PYCR1, SIRT4, ETV3, CT66, STOX1, WDR5, ALKAL1, TXNDC12, STK26,
MIR4432HG, PTCH2, UBE2Q2P1, ENSG00000280603, GPSM2, PIP4P2, DNAJB2, MIER1, ENSG00000178636, ZFAND2A-DT, RNU4-36P, ENSG00000236939, NHS, ENSG00000223635, ENSG00000237879, MXRA8, PKMYT1, NQO2-AS1, HOXB3, HERC6, UBC, RBP1, ROR1, H2AZ2, ENSG00000248235,
HGSNAT, ENSG00000260018, FAF1, CNN1, EMBP1, PXN, ENSG00000234967, ENSG00000238279, SOWAHC, AC011333.1, SLC39A5, HSPA4L, ANXA2R-AS1, RMDN1, HRK, TRMT9B, MIR4634, CEP68, AC018653.1, SPSB4, ABHD14B, BLM, SPTAN1, LOXL3, CA5BP1,
RNA5SP260, SLC10A7, RELL1, ENSG00000256206, HMGN3, QKI, NCAM1, MAGI2-AS3, ABTB2, ENSG00000233396, EP400P1, ENSG00000258311, CD164, GRIK5, PPP1R35-AS1, AC005041.3, AC006058.3, WDR38, RABEP1, TIMM23, LINC02901, SLC25A28, PDCD2L, PRSS22, MT-TV,
GMPR2, CCND1, AC097372.1, MIR3619, WNK3, NIN, ENDOU, SSBP4, TRPM6, ENSG00000251461, ASB10, FSIP2, ZNF839, MIR4999, ERMARD, ENSG00000237557, AL008726.1, ENSG00000227919, PAAF1, MAP1LC3C, TOB1, MUC5B, ZDHHC12, SH3GL3, HDAC1,
RNF220, PTGES, BIRC2, ENSG00000227543, DAZAP1, PLA2G4D, ARPIN-AP3S2, BNC2, MIR99AHG, BLVRA, ZSCAN31, FPGS, MRPL2, RBM33-DT, INPPL1, TYMS, C14orf93, SHROOM3, PUM2, ANKMY2, AP004609.1, SLC35E3, SDHAP2, PRSS12, GEMIN5,
HOXB8, RABGGTA, FGD4, TASOR2, CMTM8, EDIL3-DT, MIR4418, TUBE1, ENSG00000241146, MIR210HG, MSANTD3, ARHGAP4, ZNF668, TIMM8B, TUNAR, ANAPC16, NDUFC2, NKD2, PTP4A1, APBB2, RC3H1-DT, CC2D2B, ENSG00000255517, THUMPD3, MOAP1,
CORO1B, ENSG00000238166, SOCS5, AC026458.2, TAF15, ZNF674-AS1, JMJD7-PLA2G4B, CABLES2, AC104662.2, ENSG00000248861, GRID2IP, SNRK, BX323046.1, PXYLP1, HEATR4, HIST1H3B, GNPTG, FMC1, ULBP3, MAD1L1, STRADA, ZNF512B, LRRC24, AC124067.4, RNA5SP283,
TRMT61B, AC005381.1, FBXO32, RIMS3, CORO7, DMAC2L, AC105020.1, CPD, PRPF6, MYEOV, CTAGE7P, LOXL1, AP001453.2, MIR3646, AC110769.2, TSG101, NTNG1, SNX9, CSTPP1, GTF2H4, ENSG00000249740, XYLT2, MIR129-2, NORAD, GMEB2,
RBM19, OVOL1-AS1, ADPRHL1, CETN3-AS1, ZNF784, SLC36A4, MADCAM1, PPP3R1, ENSG00000280040, DBF4, HDAC11-AS1, SLC25A13, ENSG00000280537, AGFG1, AC001226.1, LTF, MLST8, FBXL15, DUSP4, SEMA5B, PSPH, TIGD4, FAM86B3P, TRABD, RNU6ATAC,
CFAP73, TMEM120B, AC008060.2, RIIAD1, NAA10, APOL4, M6PR, CPLX3, ENSG00000274775, ANKLE2, AC020978.4, RBPMS, PLEKHF1, MIR3689B, SYS1-DBNDD2, DHX58, RAB37, IRF2BP1, ENSG00000283402, CLPB, PCDHAC2, NELFB, MRPL16, RYR2, EPS8,
SLC16A3, MYOM1, ENSG00000245750, MYL1, MAP3K3, CECR2, QPCTL, CYB5A, CINP, RRS1, EMC9, STARD8, WDR62, ENSG00000213247, KANSL2, ENSG00000260081, ENSG00000261265, NSA2, S100A5, HBP1, NEDD1, DZANK1, POLD4, CHD9, HMGN2,
NUDT16, ENSG00000241438, PRKN, E2F5, WNT9A, LOC105379178, CLK2, STX1A, ATP6V0E2, LOC105376429, DEXI, ZNF302, AL138831.2, ACAP3, RDM1, TRAF2, ENSG00000274020, SH3GLB2, ENSG00000224418, ARHGEF11, TDRD7, NRARP, VPS51, PLEKHM1, PATJ,
FOXS1, SUPV3L1, ENSG00000244513, EEF2, AL121578.3, MIR933, AC005486.1, STYK1, PTPRD-DT, C4orf51, ATP2A1-AS1, CIAO3, C20orf204, ZSWIM8, DENND2B, ZNF106, DRC10, TBC1D31, ENSG00000273155, MGC16275, ENSG00000004866, SERTAD3, PTAR1, BBS4, CDPF1,
AC097639.1, MSRA, GNG12, ELOVL5, ZNF490, P3H2-AS1, MRPS6, FUBP1, R3HDM2-DT, HDGFL2, MSH5, ZNF501, TOGARAM2, MARCHF3, AL157373.2, DHX8, SCFD2, ZNF670-ZNF695, NCOR1, GTF2H3, RPRD2, ENSG00000226239, WDR83OS, MAGEF1, KIAA1958,
MYO1D, ENSG00000237004, AL669970.2, MNS1, MIR3939, DALRD3, CDC42EP1, CREG2, CCDC126, IGFBP7, ENSG00000228274, ZSCAN26, ARL3, SP8, ELANE, CYLD, TNFAIP8, EPHB1, PITPNB, GSTM4, IRF8, MYL6B, MIR4497, ENSG00000229204, ABCA2,
EIF4A3, MIF4GD, CAMK2N1, ENSG00000259215, NEXN, NOP2, DLL4, AC112219.2, FLJ13224, UBAP2L, EVL, AC074032.1, TGFB2, SEMA4F, SGSM1, ENSG00000224277, ADAM9, ENSG00000264920, PLEKHB1, IGHD4-17, ZNF706, EPB41L1, STIL, AC092168.2, LOC101928965,
KDM5B, STAT5B, GNAI2, SYNPO2L-AS1, CACNA1G-AS1, GON7, ZNF592, ZNF627, PPM1J, C6orf132, PRKCB, RNU6-957P, VXN, VIRMA, CSNK2A2, AL138966.2, ENSG00000252850, FBN2, NFE2L3, ASAP1, LINC02944, ENSG00000279093, DDX3X, ETFB, DONSON,
GAS1RR, CCP110, GPANK1, FFAR4, KCTD6, LOC124906145, HMGB2, WHR1, COQ5, PANK4, ARIH1, IFITM3, ZNF354A, RNF123, NBR1, CARD11, ENSG00000266441, NDFIP2-AS1, HAGHL, CDHR5, PLIN5, CCNL2, CHKA, PPFIBP2, SNX10-AS1,
AC118553.1, DOT1L, FZD9, MAN1C1, LOC124900256, LOC124900447, AC073389.1, LANCL3, AC020910.5, KRT17P3, AC131235.3, C1QL3, RCAN2-DT, AVPR1B-DT, TMEM70, PIAS2, METTL18, TRIM14, AC239868.3, BTNL9, NMUR1, ENSG00000280032, AC112236.2, ACAN, SAP30-DT,
PPRC1, TAF4B, RNA5SP139, SCARA5, ENSG00000229498, GABPA, TVP23C, ENSG00000233797, GPRASP2, RAB3GAP2, ENSG00000231881, TP53BP2, ATAD2B, ACTG1, PELO-AS1, AC006435.1, SLC35F1, KRT5, ZBTB11-AS1, FNDC1-AS1, ASH1L, MPP2, NOTCH1, BCL2L14, RN7SL615P,
LOC105371899, ZDHHC17, CDH23-AS1, HOXD1, SUV39H2, TRMT2A, ARRB1, CHPF2, CSNK2B, CMTR1, TRO, LINC02192, ENSG00000259700, ENSG00000280212, PROSER2-AS1, CRY2, DCAF8-DT, CASC3, CYB5R5, CIC, SYT8, RPS21-DT, LITAF, KCNIP1, SRP19,
C14orf180, MRPL43, AP5M1, ARTN, LSR, MED9, MIEF1, SPRY1, CARNMT1, EFCAB6, CHRNA7, BRWD1, UPK3B, NRXN2, KCNQ1-AS1, RUFY3, WNT2B, TTC9, SCAND3-AS1, MTM1, ENSG00000280331, LINC03014, HSD11B1L, AZIN2, CDKN2B,
CNIH3-AS2, LBH, OSBPL3, LOX, CCDC121, ZNF230, DPY30, ENSG00000247317, MIRLET7IHG, CARM1, LY6K, HNRNPK, STK38, CBX8, PRKCG, B3GALT5-AS1, GAPVD1, HNRNPUL2, RPL23AP15, LOC100506937, EDRF1, TAOK1, LRSAM1, MARCHF6-DT, ENSG00000260927,
ZNF45, UNC5A, ZNF133, MYLK3, GLO1, ENSG00000186369, ENSG00000264914, MFF, VPS25, ZNF283, PANK1, SLC36A1, AP000892.1, ABCA17P, MYH10, RMND5A, ITGA7, RNF170, ALOX15, ZKSCAN2-DT, LINC01227, ZEB2, LCOR, PPP3CA, CLMB,
MAPK9-DT, HNRNPR, PPP1R3G, TOPBP1, ENSG00000256377, ULBP1, JOSD2, STK40, UBE2O, UFM1, LGI3, RWDD2B, PPP1R12C, ZNF773, THBS1, DNAJA2-DT, IL15, TMEM222, SAC3D1, COA7, PRPF19, ZNF542P, RAC2, RWDD3, USHBP1,
VCF1, HOXA7, OVOL1, ADORA2A, IMPDH1, AC090826.2, NGFR, LAMTOR1, RPS2P37, POLE, SLC41A3, UBE2L6, LRP2, SMIM43, BRSK1, AC138466.1, SLC37A1, ENSG00000277511, SDR39U1, CCDC136, ADAMTS1, HMG20B, SLC61A1, ENSG00000236352, ITGA2B,
LOC100129434, MTCL2, FUBP3, TRAPPC1, INHBE, TMEM223, TMEM145, ENSG00000259109, AC078909.2, AC005256.1, LINC00112, LZTS3, ENSG00000259349, CDK5RAP1, RING1, ZNF688, SLC4A4, MINDY2, TMED8, PUF60, ZNF561, MICA, ENSG00000237637, ALDH1L1, LZTS2,
CYP4B1, TIGAR, TTC23L, MGAT4B, EMC8, CCDC68, ENSG00000244879, MGST2, KCTD14, DRC1, GK5, LOC100996660, SMAD3, COPS4, ZNF215, BOLA3-DT, MIOX, CDC27, WASL, NCAPH2, RNASEH2B, SLC25A48, STX16, BARX2, CNBP,
GALNT14, SNHG8, CDC20, ENSG00000225422, ZNF396, SNX13, AC073263.2, ZNF768, HPN, CTF2P, AJ239328.1, KIF23, CDCA3, TCF7, OXLD1, MAP3K4-AS1, SYT11, DDA1, GTF2E2, ZNF772, DIRC3, ERICH6, LINC00690, PRKAA2, AC007349.3,
CNRIP1, ARPC1A, ENSG00000251604, MIR210, RNY1, NCEH1, ZNF41, ZFAND1, IFRD2, CBLN1, ZNF837, THAP1, ENSG00000261242, ENSG00000237298, YIPF6, EMC6, MEX3C, ISY1, ENSG00000253669, HSD17B6, AGAP1, GNAI3, ENSG00000240027, SULT1A1, ENSG00000264187,
PAPPA2, N4BP2L1, EEPD1, TMEM67, SIK3, MYO1C, MFAP4, LIPT1, BCL2L12, CAPZA2, LRRC63, KIF12, ADGRL1-AS1, FLOT1, ADGRB2, EPPK1, UQCC1, PKDCC, GPR137B, CAPN11, CCDC162P, BICRA-AS2, DHX57, HIPK2, CENATAC,
LMNA, DOK7, ATP6V0C, INS, ARHGDIG, MAGI3, MYH14, ABHD3, BRD8, ADO, FOXRED1, TRAV38-1, SLC39A6, AC108142.1, ENSG00000172014, VAMP2, THSD4, CHIT1, UQCC4, ENSG00000217801, ENSG00000280744, MANF, KCNH4, TRIT1, NGLY1,
ENSG00000171714, TBC1D13, HNRNPC, PTPRF, RN7SL698P, MIR22HG, KLF3, RAD50, VEPH1, INPP1, KCNB1, IFT38, REM2, WNT1, UVSSA, LCN15, UCP2, MICOS10-DT, AL138767.1, ENSG00000266036, BNIP1, DAAM1, C5orf63, SLC2A9, HOXC13,
AC068594.1, LINC01359, COA8, NOL4L-AS1, LPIN3, PSD3, MAGT1, TICRR, TMEM120A, CYP26A1, BPIFB1, IQCB1, STK32A, RNVU1-1, PQBP1, L3HYPDH, GPN1, ENSG00000226964, COG2, LKAAEAR1, LINC01778, TRIM33, AC027343.3, ENSG00000245330, CD63-AS1,
TSGA10, LOC124903629, EVA1A-AS, ENSG00000272205, GS1-24F4.2, MUL1, YIPF5, PRMT1, AC010198.1, TAF1C, LOC107985532, KIAA0930, TRA2B, EIF4G1, ENSG00000259827, MTMR12, AC025162.1, LINC00574, HPS6, ENSG00000241098, CLEC4OP, TBC1D16, AHI1, MCTP1, DNAJC6,
SLC44A1, TINCR, PIGO, PPP2R2C, ENSG00000250600, RRAGA, PMEL, SCNN1A, MTPAP, PRELID1, ADCY6, BTK, TBCB, CROCCP3, IGLV3-21, ADGRE2, GREP1, FAM131C, SH3BP2, MMRN2, ASXL2, LPL, ZNF800, JUN, AURKA,
PEBP4-AS1, STAG1-DT, PRPSAP1, FOCAD, MED12L, TMEM63B, IL18, PGM5P2, TRMT1L, ELFN2, AC002511.1, ABCB6, PTPN11, SCP2, SOCS1, SLC67A1, PRDX2, ZNF789, BCL11A, DEUP1, CEP192, ADAMTS16, ENSG00000269303, LEKR1, TSPAN9,
RNU6-481P, U2SURP-AS1, ENSG00000258072, ZNF517, SFRP4, RSF1, ARRDC1, AMZ2, NKX2-2, RAD21, SLF1, C19orf25, PHACTR4, BPTF, TMEM200A, ZNF892, ZBTB44, NKPD1, EXTL3-AS1, FGFR3, RNF144B, SLC17A7, ZNF276, ZNF56P, RBM48,
CYP4X1, ENSG00000223495, B3GAT3, ENSG00000226912, NDUFA3, ZYX, AL590714.1, SYT3, GPR85, SLC66A1, ALAS1, KRT36, ABHD10, TRAF1, GSS, GPR108, LINC01011, C10orf67, SECTM1, DIAPH1, DIMT1, DAG1, PDIK1L, ARPC4, LOC101929718,
FAM8A1, DDX47, KLRG2, BLOC1S6, ENSG00000236677, KAZN, AC002470.1, STX2, RNA5SP97, LMF1, ENSG00000268266, MYOZ3, CPEB1-AS1, RTF1, VWF, EFNA4, FOXG1, PCYOX1L, ARHGAP19-SLIT1, ENSG00000256155, IFT81, MTERF4, CFAP65, ENSG00000198788, ENSG00000259242,
AC087289.5, DZIP3, ZBTB3, RPP38, PLXNC1, TFF2, LINC02900, ZBED1, ENSG00000280233, LURAP1L-AS1, FBXO36, AC013451.2, ENSG00000272896, EFNA1, ENSG00000261514, MIR5588, OIP5-AS1, PPCS, DLK1, MAB21L3, JTB, ENSG00000253172, GPR180, ENSG00000229162, ENSG00000258633,
PGCKA1, AL136115.1, INTS3, PROK2, TPSG1, SNORA80B, SUOX, ZNF75A, ATP9A, ANKRD20A5P, ENSG00000267778, SRPX, ENSG00000273084, TM6SF1, CHFR, ATAD1, KMT5C, ENSG00000234688, GALNT7, WDR11, LOC124905119, ENSG00000270837, KIN, PON2, ANXA3,
NOLC1, RNU6-92P, BHLHE40-AS1, AC002401.3, HOXA4, ENSG00000270977, JAK2, GTF2H2C, KIAA1143, CLCF1, ENSG00000267059, LYSMD4, MRNIP, CCDC148, NMNAT1, ATP8B2, RDX, PHLDA2, B3GNT4, CDK5, SELENOO, G3BP2, STK4, CTDSP2, TTYH2,
SARS2, MCPH1, PAXBP1, AL161937.1, VAT1L, ENSG00000283251, MRPS21, BRCA2, SKP2, TRAPPC4, RNA5SP45, TTC7B, COXFA4L3, MIR338, NDUFA6-DT, NIPA1, MICALL1, C1QL1, MED21, TSPAN18, HS3ST3B1, LINC00472, SNHG28, ENSG00000255054, TTC9C,
NUP42, ZNF286A, RIC8A, CCT6P1, PTK2, NEFL, ENSG00000279767, FBRS, KRABD4, ENSG00000251537, WDR44, HM13, COMMD7, SNAI3-AS1, PORCN-DT, PXMP2, RPS15, WDR11-DT, TIGD7, HROB, DBI, ADAMTS19, GPI, PIN4, MUC17,
DDB2, PCDHGC4, COMMD3, AFF1, CNTROB, PPFIA1, ZNF513, ENSG00000260475, PLBD2, AC243960.1, USP32, LOC101927687, TUBB3, GCA, PRKDC, CRTAC1, CAND2, SPTLC1, DUS1L, FAM86EP, IRF2, ALDH9A1, NTHL1, FGF8, IFT74,
AL353708.1, PPFIA2, ENSG00000269533, AGO1, CDK9, ATP2B1, LINC00937, ENSG00000273062, AC010335.1, ENSG00000224431, HMGN3-AS1, AC005972.3, SREK1, WDR59, FAM66C, OLFM1, COX19, NKX3-1, JTB-DT, ENSG00000267713, SPIN4, CWC15, PLAU, CCDC137, GJC3,
TOR1AIP1, ABCA7, ENSG00000229388, LINC02248, ENSG00000280046, PRDM6-AS1, TSLIG3C, CHCHD2, CREBL2, TXLNG, KCNG1, PLS1, ETNK2, SORBS3, ENSG00000283403, IL12RB1, XRRA1, PPP6C, NOL7, SNX12, BBS7, USP43, HMGN1P6, R3HCC1, TMEM260,
ZNF230-DT, LRRC32-AS1, BTBD3, PLAG1, CA2, RBMX, ENSG00000251396, COL18A1-AS1, AGRN, RGL2, TRIM7, STK32C, CFAP263, SRXN1, PPP4R2, ENSG00000254333, STMP1, ZNF713, CCDC78, PELATON, AF129408.1, STC1, NAV2, PGAP6, GGT1,
MIR584, ME1, NTN1, UFL1, WDR6, MAN1B1, DYNC1LI2, UBR4, CCDC192, ENSG00000250448, LINC01572, PRKAR1B, CAMLG, ENSG00000238221, GAPDH, NIFK-AS1, ENSG00000267685, MED26, RPL17, NINL, TMX4, PDE1B, AQP1, CCNE1, FAHD1,
THAP3, RNU7-156P, ACTN1, PKP3, C15orf61, TGIF2, DR1, UXS1, KCNJ8, SIK2, AC005837.4, AKAP11, GINS4, QSOX1, TMEM184B, ZNF226, MAPRE2, CKMT2, UMODL1, DYNC2LI1, ABI1, CCDC28B, ENSG00000229766, CUL7, MEG3,
ENSG00000230157, ZNF708, AC009309.1, TMEM150A, PNKP, ITGAE, ENSG00000269054, MIR4512, DLAT, BRAF, TOMM20, ENSG00000235790, PDCD6, COMMD4, CCNYL2, AL121999.1, ENSG00000203546, ENSG00000253882, CYTH1, DENND2A, LMLN, EXT2, HUS1, JHY, ABHD14A-ACY1,
ECM1, ENSG00000247699, JAK1, AIFM1, LOC730668, SVIP, SCRT1, CDKL3, CLK1, AC134043.2, DET1, SLC39A4, MTERF3, PELI2, LOC124907890, ZNF792, ZNF615, ATF2, TCEA2, LOXL2-AS1, DOC2B, ATP6V1C2, LIX1L-AS1, FBXO34, SPINT2,
HNF4G, PALS1, ZNF280B, PPIH, GPER1, NOL9, DYRK3, RBM6, PRKCZ, RNF20, LYN, AC105389.1, AL662844.4, CHKB-DT, GPR137C, ENSG00000267147, FFAR2, BTG2, DPH7, MRPL42, Z99572.1, ENSG00000204060, PITX1-AS1, CCT8, TSC22D1-AS1,
ZNF691-DT, SNRPBP1, MIR6781, MRPL10, EPG5, IARS1, TMEM209, ENSG00000250634, SPAST, PRPF40B, CHST3, AC010319.3, CEP131, EEF1A1P23, CDKL5, SPNS1, TBC1D32, NARF, AC022367.1, FTCD, ENSG00000271002, CRACDL, ENSG00000280406, VAPB, MIR324,
GLYR1, SMARCE1, MIR149, SLC16A1, AC084809.1, PKN2, ZNF143-AS1, LINC00933, CADPS2, RSAD2, FBXO15, IST1, TMEM169, AC079313.2, IGLL1, UBQLN1-AS1, ENSG00000275674, CENPU, EML1, MAP1B, TXNDC5, NOL11, LINC00910, ENSG00000279799, PIWIL2,
BRMS1L, TM4SF19-AS1, CD2BP2, TMEM38A, ENSG00000206145, HPSE, ASAP2, MIR6797, ABLIM1, AL033528.2, EEFSEC, NEUROG2, CCDC122, WHAMM, BORA, PYURF, FLJ16779, ZNF286B, BANF1, PSMD4, FBXW5, PYM1, GLRX3P1, ZBTB17, KBTBD2,
FAM21EP, FRG1-DT, GNPTAB, RPL7AP47, RPL27A, PDSS2, HSD11B2, RUNDC1, AL354919.2, PRSS23, AGPAT5, RXRA, ANKRD27, EXOSC7, CD47, DGAT2-DT, IQCK, HTT, ENSG00000255292, ENSG00000184220, PLD3, NKX2-8, ZNF8-DT, PCM1, ZBTB25,
CROCC2, RRP12, LUC7L, ESRRA, ENSG00000260233, PURG, NFKBIA, ENSG00000271853, RALBP1, ERICH5, KLHL20, CLPSL2, IMPG1, APLP1, ADCY9, TMEM14B-DT, SMIM30, ZSCAN25, RBBP6, PML, IMMT, DELE1, RPLP1, UBALD1, CAMK2B,
LMNB2, CACNA2D4, NRSN2, CCNO, NEURL2, KIRREL3, WSCD2, SLC25A42, PCK1, XPNPEP1, ADISSP, DTWD2, LGALS8-AS1, OXR1, ENSG00000225506, GLI4, MIR570, AC068205.1, LINC00471, CDK13, ABCB10, ENSG00000281641, C5orf24, IKZF1, STK32B,
RHBDL3, Metazoa_SRP, AL049840.5, AOAH-IT1, CHD8, TPP1, ENSG00000243679, AC005614.1, ENSG00000255443, MIR3934, CHD2, MAP4K5, BHLHA15, RXRB, HAGH, IGSF22, ARAP1, ATF7-NPFF, LRRC8A, C8orf76, ENSG00000244649, LOC105369147, NMRK2, ZNF426, LACTB,
RAB11FIP2, ENSG00000272853, ZDHHC14, PRAF2, ENSG00000277502, ATP6V0D1, LINC01270, HMCN1, C10orf71, DYRK3-AS1, BRPF1, SPOCK1, AP006287.2, AL596451.1, ENC1, ATP6AP1, LMAN2, PSMC1, PARD6A, SLC16A7, COQ8B, INTS7, ENSG00000235501, EOLA1-DT, BRME1,
SLC26A5, ACCS, ENSG00000249650, AC011498.1, BMS1, SEC23A-AS1, HIF3A, NPEPPS, AL358115.1, ENSG00000269307, FHL1P1, RNF115, SLC27A6, CHD5, CAMK1D, EPDR1, PRKAB1, NCAPG, AP003174.1, NUDT15, AC011518.1, LINC01104, AC016027.1, RNU6-1249P, SUMO1,
TEX9, SLC30A10, KIF16B, ENSG00000233275, ABCD2, AVPI1, VSIG10, TEAD1, ARMCX5, PHYH, ENSG00000266953, STX8, EIF1AD, PROKR1, RBKS, CKM, ENSG00000258924, TRIM13, CDC23, PAQR5, SUGP2, BEND6, RPS2, ARL14EP, ATXN2L,
EIF4EBP2, ARMC10, ITIH3, RNF185, MRPS14, PLD2, LOC124904721, PSMB9, UBXN8, RAB39B, ENSG00000263293, DDOST, EPN1, DEGS2, C1orf159, RTF2, ENSG00000244573, AC007950.2, PTMA, MCF2L, FHDC1, DCXR, BBIP1, NEDD8, PTRHD1,
AC010336.1, ERC2, AMPD3, ENSG00000227946, FOXK1, COX5A, DESI2, PLEKHG5, SUGP1, RNF145, HOXA5, LRP11, LINC02908, ZSCAN20, PBX4, MYO7B, FBXO34-AS1, SLC33A1, PPT2, PATL1-DT, TSNAX, MCOLN3, TMEFF1, ADCY7, DNAJA2

Factor: GLIS1 (GLIS family zinc finger 1)
